# urocanate hydratase activity

Organism: Xenopus laevis
Source: Gene Ontology annotations
Aspect: molecular function
Evidence codes: IEA electronic annotation

Catalysis of the reaction: 4-imidazolone-5-propanoate + H+ = trans-urocanate + H2O.

Genes annotated directly (1):
- uroc1.L (urocanate hydratase 1 L homeolog): enables, IEA

Identifier: GO:0016153
Parent terms: is a hydro-lyase activity
